microRNA set: JMJD1C
Species: Homo sapiens
Database: miEAA, NPInter mature

microRNAs (118):
hsa-miR-505-3p hsa-miR-216a-3p hsa-miR-27a-3p hsa-miR-624-3p hsa-miR-648 hsa-miR-1276 hsa-miR-3123 hsa-miR-30b-3p hsa-miR-182-3p hsa-miR-29a-3p hsa-miR-520d-3p hsa-miR-4302 hsa-miR-1283 hsa-miR-96-3p hsa-miR-497-3p hsa-miR-3681-3p hsa-miR-29b-2-5p hsa-miR-513a-3p hsa-miR-30a-3p hsa-miR-595 hsa-miR-106b-3p hsa-miR-326 hsa-miR-424-5p hsa-miR-583 hsa-miR-574-3p
hsa-miR-374a-3p hsa-miR-1912-3p hsa-miR-23c hsa-miR-921 hsa-miR-23b-3p hsa-miR-154-3p hsa-miR-3129-5p hsa-miR-195-3p hsa-miR-381-3p hsa-miR-411-3p hsa-miR-592 hsa-miR-144-3p hsa-miR-142-3p hsa-miR-1244 hsa-miR-338-3p hsa-miR-100-3p hsa-miR-30c-1-3p hsa-miR-136-3p hsa-miR-149-3p hsa-miR-548f-3p hsa-miR-101-3p hsa-miR-15b-5p hsa-miR-1271-5p hsa-miR-130a-3p hsa-miR-802
hsa-miR-330-3p hsa-miR-26a-2-3p hsa-miR-764 hsa-miR-361-3p hsa-miR-454-3p hsa-miR-503-3p hsa-miR-342-3p hsa-miR-138-2-3p hsa-miR-26a-1-3p hsa-miR-4311 hsa-miR-548e-3p hsa-miR-382-5p hsa-miR-301b-3p hsa-miR-3074-3p hsa-miR-187-3p hsa-miR-655-3p hsa-miR-486-3p hsa-miR-369-3p hsa-miR-199a-5p hsa-miR-3666 hsa-miR-599 hsa-miR-135b-5p hsa-miR-3148 hsa-miR-199b-5p hsa-miR-30d-3p
hsa-miR-374c-5p hsa-miR-487a-3p hsa-miR-4295 hsa-miR-29c-3p hsa-miR-548a-3p hsa-miR-5688 hsa-miR-374b-3p hsa-miR-548g-3p hsa-miR-545-3p hsa-miR-152-3p hsa-miR-1229-3p hsa-miR-199b-3p hsa-miR-223-3p hsa-miR-524-3p hsa-miR-1183 hsa-miR-628-3p hsa-miR-127-3p hsa-miR-495-3p hsa-miR-128-3p hsa-miR-130b-3p hsa-miR-20b-3p hsa-miR-323a-3p hsa-miR-494-3p hsa-miR-183-3p hsa-miR-16-1-3p
hsa-miR-889-3p hsa-miR-578 hsa-miR-222-3p hsa-miR-23a-3p hsa-miR-26b-3p hsa-miR-548c-3p hsa-miR-590-3p hsa-miR-4299 hsa-miR-513c-5p hsa-miR-199a-3p hsa-miR-30e-3p hsa-miR-300 hsa-miR-301a-3p hsa-miR-27b-3p hsa-miR-145-3p hsa-miR-548q hsa-miR-493-3p hsa-miR-2115-3p
